Organism: Homo sapiens
Source: Harmonizome dataset MW Enzyme Metabolite Associations
Set type: metabolite
Association: protein-metabolite associations from low-throughput or high-throughput metabolomics studies
Measurement: association by data aggregation

Genes (19):
- JMJD7-PLA2G4B (JMJD7-PLA2G4B readthrough)
- PLA2G10 (phospholipase A2 group X)
- PLA2G1B (phospholipase A2 group IB)
- PLA2G2A (phospholipase A2 group IIA)
- PLA2G2D (phospholipase A2 group IID)
- PLA2G2E (phospholipase A2 group IIE)
- PLA2G2F (phospholipase A2 group IIF)
- PLA2G3 (phospholipase A2 group III)
- PLA2G4A (phospholipase A2 group IVA)
- PLA2G4B (phospholipase A2 group IVB)
- PLA2G4C (phospholipase A2 group IVC)
- PLA2G4D (phospholipase A2 group IVD)
- PLA2G4E (phospholipase A2 group IVE)
- PLA2G4F (phospholipase A2 group IVF)
- PLA2G5 (phospholipase A2 group V)
- PLA2G6 (phospholipase A2 group VI)
- PLAAT3 (phospholipase A and acyltransferase 3)
- PLB1 (phospholipase B1)
- RAPSN (receptor associated protein of the synapse)

Gene set: alpha-Linolenic acid
A linolenic acid with cis-double bonds at positions 9, 12 and 15. Shown to have an antithrombotic effect. (Chemical Entities of Biological Interest Ontology, CHEBI_27432)
Link: https://www.kegg.jp/entry/C06427
